Disease: hypomyelinating leukodystrophy
Species: Saccharomyces cerevisiae S288C
Database: Alliance of Genome Resources disease annotations
Description: A leukodystrophy characterized by improper formation of the myelin sheath in the central nervous system resulting in T2 hyperintensity and variable T1 signal on magnetic resonance imaging.
Identifier: DOID:0060786
Synonyms: HLD
Parent terms: is a leukodystrophy; is a Hereditary Central Nervous System Demyelinating Diseases
Child terms with annotated genes: hypomyelinating leukodystrophy 10 (1); hypomyelinating leukodystrophy 4 (1); hypomyelinating leukodystrophy 3 (1); hypomyelinating leukodystrophy 11 (1); hypomyelinating leukodystrophy 7 (1); hypomyelinating leukodystrophy 13 (1); hypomyelinating leukodystrophy 12 (1); hypomyelinating leukodystrophy 8 (1); hypomyelinating leukodystrophy 6 (1); hypomyelinating leukodystrophy 15 (2); hypomyelinating leukodystrophy 19 (1); hypomyelinating leukodystrophy 26 (1); hypomyelinating leukodystrophy 24 (1); hypomyelinating leukodystrophy 21 (1)
Evidence codes: IEA electronic annotation; IMP mutant phenotype; ISS sequence or structural similarity

Associated genes (5):
- RET1 (DNA-directed RNA polymerase III core subunit RET1): implicated, IMP PMID:30192228; IMP PMID:34298922; ISS based on POLR3B (Hsa) PMID:30192228; 1 more
- RPA190 (DNA-directed RNA polymerase I core subunit RPA190): implicated via orthology, IEA based on POLR1A (Hsa)
- RPC11 (DNA-directed RNA polymerase III core subunit RPC11): implicated, IMP PMID:40651364; ISS based on POLR3K (Hsa) PMID:40651364
- RPC40 (DNA-directed RNA polymerase core subunit RPC40): implicated, ISS based on POLR1C (Hsa) PMID:30192228
- RPO31 (DNA-directed RNA polymerase III core subunit RPO31): implicated, IMP PMID:30192228; ISS based on POLR3A (Hsa) PMID:30192228

Further genes annotated to more specific terms (11):
ARC1, CSC1, DNF3, GUS1, HSP60, HUT1, OPI10, PEP5, PRO3, TUB2, YHR020W
